Organism: Mus musculus
Source: Gene Ontology annotations
Aspect: biological process
Evidence codes: IBA biological aspect of ancestor; IDA direct assay; IEA electronic annotation; IGI genetic interaction; IMP mutant phenotype; ISO sequence orthology; ISS sequence or structural similarity

Genes annotated directly (50):
- Abi1 (abl interactor 1): acts upstream of or within, IDA (occurs in hippocampal neuron) PMID:25297099
- Abitram (actin binding transcription modulator): involved in, IMP PMID:24782708; IBA
- Abl2 (ABL proto-oncogene 2, non-receptor tyrosine kinase): acts upstream of or within, IGI with Itgb1 (occurs in hippocampal neuron) PMID:22357865; IGI with Rock2 (occurs in hippocampal neuron) PMID:23365224; IMP (occurs in hippocampal neuron) PMID:23365224
- Atp7a (ATPase, copper transporting, alpha polypeptide): acts upstream of or within, IMP (occurs in Purkinje cell; occurs in cerebellum) PMID:2473662; IMP (occurs in pyramidal neuron; occurs in cortical layer V) PMID:2473662
- Bcas2 (BCAS2 pre-mRNA processing factor): acts upstream of or within, IMP (occurs in forebrain) PMID:27713508
- Bloc1s6 (biogenesis of lysosomal organelles complex-1, subunit 6, pallidin): involved in, IMP (occurs in hippocampal neuron) PMID:30151872
- Btbd3 (BTB domain containing 3): involved in, IDA PMID:24179155; IBA
- Cacna1a (calcium channel, voltage-dependent, P/Q type, alpha 1A subunit): acts upstream of or within, IMP (occurs in Purkinje cell; occurs in cerebellum) PMID:10336181; IMP (occurs in Purkinje cell; occurs in cerebellum) PMID:11160387; IMP (occurs in Purkinje cell; occurs in cerebellum) PMID:14973254
- Cacna1f (calcium channel, voltage-dependent, alpha 1F subunit): acts upstream of or within, IMP (occurs in retina horizontal cell; occurs in retina) PMID:16155113; IMP (occurs in ON-bipolar cell; occurs in retina) PMID:16155113
- Camk2a (calcium/calmodulin-dependent protein kinase II alpha): acts upstream of or within, IMP (occurs in hippocampal neuron) PMID:25297099
- Cdk5 (cyclin dependent kinase 5): acts upstream of or within, IMP PMID:12372285; IMP PMID:17143272
- Ctnna2 (catenin alpha 2): involved in, IMP PMID:12123610
- Cyth2 (cytohesin 2): involved in, IMP (occurs in hippocampal neuron) PMID:30151872
- Dact1 (dishevelled-binding antagonist of beta-catenin 1): acts upstream of or within, IGI with Rac1 (occurs in CNS neuron (sensu Vertebrata)) PMID:20335472; IMP (occurs in CNS neuron (sensu Vertebrata)) PMID:20335472
- Dcdc2a (doublecortin domain containing 2a): acts upstream of or within, IGI with Dcx (occurs in CNS neuron (sensu Vertebrata); occurs in neocortex) PMID:21689730
- Dclk1 (doublecortin-like kinase 1): acts upstream of or within, IGI with Dcx PMID:16387638
- Dcx (doublecortin): acts upstream of or within, IGI with Dclk1 PMID:16387638; IGI with Dcdc2a (occurs in CNS neuron (sensu Vertebrata); occurs in neocortex) PMID:21689730
- Dscam (DS cell adhesion molecule): acts upstream of or within, IMP (occurs in amacrine cell; occurs in retina ganglion cell layer) PMID:18216855; IMP (occurs in amacrine cell; occurs in retina inner plexiform layer) PMID:18216855
- Dtnbp1 (dystrobrevin binding protein 1): acts upstream of or within, IMP (occurs in hippocampal neuron) PMID:25297099
- Dvl1 (dishevelled segment polarity protein 1): acts upstream of or within, IMP (occurs in CNS neuron (sensu Vertebrata)) PMID:15608632
- Elavl4 (ELAV like RNA binding protein 4): acts upstream of or within, IMP (occurs in cerebral cortex) PMID:24599466; IMP (occurs in hippocampus CA3) PMID:24599466
- Farp1 (FERM, ARH/RhoGEF and pleckstrin domain protein 1): involved in, ISS; ISO; IEA
- Fmn1 (formin 1): acts upstream of or within, IGI with Neurog3 (occurs in hippocampal neuron) PMID:21818269; IMP (occurs in hippocampal neuron) PMID:21818269
- Fyn (Fyn proto-oncogene, Src family tyrosine kinase): acts upstream of or within, IMP PMID:12372285
- Gabrb3 (GABRB3, gamma-aminobutyric acid type A receptor subunit beta 3): acts upstream of or within, IMP (part of brainstem development) PMID:17156762
- Hprt1 (hypoxanthine phosphoribosyltransferase 1): acts upstream of or within, IMP (occurs in dopaminergic neuron; occurs in cerebral cortex) PMID:11297820
- Itgb1 (integrin beta 1 (fibronectin receptor beta)): acts upstream of or within, IGI with Abl2 PMID:22357865; IMP PMID:22357865
- Kidins220 (kinase D-interacting substrate 220): acts upstream of or within, IMP PMID:19449316
- Klf7 (Kruppel-like transcription factor 7 (ubiquitous)): acts upstream of or within, IMP PMID:15964824
- Lrp4 (low density lipoprotein receptor-related protein 4): involved in, ISS; ISO; IEA
- Lrp8 (low density lipoprotein receptor-related protein 8, apolipoprotein e receptor): involved in, IMP PMID:18778775
- Map2 (microtubule-associated protein 2): involved in, IEA
- Map6 (microtubule-associated protein 6): involved in, ISS; IBA; IEA; ISO
- Mapk8 (mitogen-activated protein kinase 8): involved in, IMP PMID:16000625
- Mapk8ip2 (mitogen-activated protein kinase 8 interacting protein 2): involved in, IMP PMID:21048139
- Mink1 (misshapen-like kinase 1 (zebrafish)): involved in, ISS; ISO
- Picalm (phosphatidylinositol binding clathrin assembly protein): involved in, IMP PMID:18842885; ISO; IEA
- Prex2 (phosphatidylinositol-3,4,5-trisphosphate-dependent Rac exchange factor 2): acts upstream of or within, IMP (occurs in Purkinje cell) PMID:18334636
- Rac1 (Rac family small GTPase 1): acts upstream of or within, IGI with Dact1 (occurs in CNS neuron (sensu Vertebrata)) PMID:20335472
- Rbfox2 (RNA binding protein, fox-1 homolog (C. elegans) 2): acts upstream of or within, IMP (occurs in Purkinje cell; occurs in cerebellum) PMID:22357600
- Rere (arginine glutamic acid dipeptide (RE) repeats): acts upstream of or within, IMP PMID:24466353
- Rock2 (Rho-associated coiled-coil containing protein kinase 2): acts upstream of or within, IGI with Abl2 PMID:23365224
- Sdc2 (syndecan 2): involved in, IBA
- Sema3a (sema domain, immunoglobulin domain (Ig), short basic domain, secreted, (semaphorin) 3A): acts upstream of or within, IMP PMID:12372285
- Slc11a2 (solute carrier family 11 (proton-coupled divalent metal ion transporters), member 2): acts upstream of or within, IMP (occurs in hippocampus CA1) PMID:19211831
- Slc32a1 (solute carrier family 32 (GABA vesicular transporter), member 1): acts upstream of or within, IMP PMID:29086765
- Slitrk5 (SLIT and NTRK-like family, member 5): acts upstream of or within, IMP PMID:20418887
- Tet1 (tet methylcytosine dioxygenase 1): involved in, IMP PMID:26711116
- Tmem106b (transmembrane protein 106B): involved in, ISS; IBA; IEA; ISO
- Vldlr (very low density lipoprotein receptor): involved in, IMP PMID:18778775

Genes annotated directly: involved in, ISO (4):
- Trak2 (trafficking protein, kinesin binding 2)
- Celsr2 (cadherin, EGF LAG seven-pass G-type receptor 2)
- Trak1 (trafficking protein, kinesin binding 1)
- Mef2a (myocyte enhancer factor 2A)

Further genes annotated to more specific terms (36):
Afdn, Atg16l1, Atg7, Cc2d1a, Cdc42, Chrna7, Cntnap2, Ctnnd2, Dip2a, Dlg4, Dock10, Dock4, Epha5, Ephb1, Ephb2, Ephb3, Grip1, Hdac6, Igf2bp1, Ints6, Myo5b, Nrp1, Pak3, Phactr1, Prmt3,
Pten, Ptn, Septin7, Shank1, Shank3, Sult4a1, Taok2, Tpbg, Wasl, Wnt7a, Zfp365

GO term: dendrite morphogenesis
The process in which the anatomical structures of a dendrite are generated and organized.
Identifier: GO:0048813
Parent terms: is a neuron projection morphogenesis; part of dendrite development; part of cell morphogenesis involved in neuron differentiation
Child terms with annotated genes: dendritic spine morphogenesis (22); dendrite arborization (17); basal dendrite morphogenesis (3); apical dendrite morphogenesis (1)
